Relations of Homo sapiens PID1 in MSigDB transcription factor motif sets, through Pathway Commons

PID1 has its expression controlled by DDIT3; HNF4A; LEF1; NF1.